GO term: NAD(P)H oxidase H2O2-forming activity
Species: Bos taurus
Database: Gene Ontology annotations
Description: Catalysis of the reaction: NAD(P)H + H+ + O2 = NAD(P)+ + H2O2.
Identifier: GO:0016174
Parent terms: is a oxidoreductase activity, acting on NAD(P)H, oxygen as acceptor
Aspect: molecular function
Evidence codes: IBA biological aspect of ancestor; IEA electronic annotation; ISS sequence or structural similarity

Genes annotated directly (10):
- CYBB (cytochrome b-245 beta chain): enables, IBA
- NOX3 (NADPH oxidase 3): enables, IBA
- DUOX1 (dual oxidase 1): enables, IEA; IBA
- MICAL1 (microtubule associated monooxygenase, calponin and LIM domain containing 1): enables, IEA; ISS
- CYB5R4 (cytochrome b5 reductase 4): enables, IEA
- NOX4 (NADPH oxidase 4): enables, IEA; IBA
- KMO (kynurenine 3-monooxygenase): enables, IEA
- FMO5 (flavin containing dimethylaniline monoxygenase 5): enables, IEA
- DUOX2 (dual oxidase 2): enables, IEA; IBA
- PYROXD1 (pyridine nucleotide-disulphide oxidoreductase domain 1): enables, ISS; IEA
